mir-30
Gallus gallus, miEAA, miRBase Family precursor

microRNAs (6):
- gga-mir-30a
- gga-mir-30b
- gga-mir-30c-1
- gga-mir-30c-2
- gga-mir-30d
- gga-mir-30e
